Organism: Homo sapiens
Source: Probes & Drugs

Targets (20):
- AKR1C2 (aldo-keto reductase family 1 member C2): biochemical pActivity 6.36
- AKR1C3 (aldo-keto reductase family 1 member C3): biochemical pActivity 5.82
- ALDH1A1 (aldehyde dehydrogenase 1 family member A1): biochemical pActivity 4.38
- CA1 (carbonic anhydrase 1): biochemical pActivity 5.92
- CA12 (carbonic anhydrase 12): biochemical pActivity 7.3
- CA2 (carbonic anhydrase 2): biochemical pActivity 7.42
- CA9 (carbonic anhydrase 9): biochemical pActivity 7.3
- CAN2: biochemical pActivity 7.06
- CLCN2 (chloride voltage-gated channel 2): blocker
- CYP1A2 (cytochrome P450 family 1 subfamily A member 2): biochemical pActivity 4.8
- CYP2C9 (cytochrome P450 family 2 subfamily C member 9): biochemical pActivity 4.8
- CYP3A4 (cytochrome P450 family 3 subfamily A member 4): biochemical pActivity 4.5
- FABP4 (fatty acid binding protein 4): biochemical pActivity 4.29
- HPGD (15-hydroxyprostaglandin dehydrogenase): biochemical pActivity 4.55
- KDM4E (lysine demethylase 4E): biochemical pActivity 4.4
- LMNA (lamin A/C): biochemical pActivity 5.25
- MAPT (microtubule associated protein tau): biochemical pActivity 4.8
- NFKB1 (nuclear factor kappa B subunit 1): biochemical pActivity 6.2
- SIRT1 (sirtuin 1): biochemical pActivity 4.17
- TSHR (thyroid stimulating hormone receptor): biochemical pActivity 4.6

Compound: FENAMIC ACID
